Organism: Homo sapiens
Source: Gene Ontology annotations
Aspect: molecular function
Evidence codes: IBA biological aspect of ancestor; IDA direct assay; IEA electronic annotation; IMP mutant phenotype; ISS sequence or structural similarity; TAS traceable author statement

Genes annotated directly (13):
- ANXA6 (annexin A6): enables, IMP PMID:16605264
- CHRNA3 (cholinergic receptor nicotinic alpha 3 subunit): enables, TAS PMID:20438829
- CHRNA4 (cholinergic receptor nicotinic alpha 4 subunit): enables, TAS PMID:20438829
- CHRNA5 (cholinergic receptor nicotinic alpha 5 subunit): enables, TAS PMID:20438829
- CHRNB1 (cholinergic receptor nicotinic beta 1 subunit): enables, ISS; IEA
- CHRNB2 (cholinergic receptor nicotinic beta 2 subunit): enables, TAS PMID:20438829
- CHRNB4 (cholinergic receptor nicotinic beta 4 subunit): enables, TAS PMID:20438829
- CNGA3 (cyclic nucleotide gated channel subunit alpha 3): enables, TAS PMID:9517456
- CNGB1 (cyclic nucleotide gated channel subunit beta 1): enables, TAS PMID:7682292
- GABRB1 (gamma-aminobutyric acid type A receptor subunit beta1): enables, ISS; IEA
- GRIN1 (glutamate ionotropic receptor NMDA type subunit 1): enables, IEA; IBA
- P2RX2 (purinergic receptor P2X 2): enables, TAS PMID:9119082
- ZACN (zinc activated ion channel): enables, IDA PMID:12381728

Genes annotated directly: enables, IEA (21):
GRIN2C, GRIK3, HTR3B, GRID2, GRIA4, GRIN2A, GRIK2, GRIK1, CLCA2, GRIN2B, GRIA1, GRIN2D, GRIK5, GRIN3A, GRIA3, GRIA2, GRIN3B, CHRND, GRID1, GRIK4, HTR3A

Further genes annotated to more specific terms (151):
ABCC8, ABCC9, ANO1, ANO10, ANO2, ANO4, ANO5, ANO6, ANO7, ANO8, ANO9, AQP1, AQP6, ASIC1, ASIC2, ASIC3, ASIC4, ASIC5, BEST1, BEST2, BEST3, BEST4, BNIP1, CALHM1, CATSPER1,
CATSPER2, CATSPER4, CCDC51, CCT8L2, CFTR, CHRFAM7A, CHRNA1, CHRNA10, CHRNA2, CHRNA6, CHRNA7, CHRNA9, CHRNB3, CHRNE, CHRNG, CLCA1, CLCA4, CNGA1, CNGA2, CNGA4, CNGB3, GABRA1, GABRA2, GABRA3, GABRA4,
GABRA5, GABRA6, GABRB2, GABRB3, GABRD, GABRE, GABRG1, GABRG2, GABRG3, GABRP, GABRQ, GABRR1, GABRR2, GABRR3, GLRA1, GLRA2, GLRA3, GLRB, HCN1, HCN2, HCN4, HTR3C, HTR3D, HTR3E, ITPR1,
ITPR2, ITPR3, KCNA10, KCNE2, KCNH2, KCNH3, KCNH6, KCNH7, KCNJ1, KCNJ10, KCNJ11, KCNJ12, KCNJ13, KCNJ14, KCNJ15, KCNJ16, KCNJ18, KCNJ2, KCNJ3, KCNJ4, KCNJ5, KCNJ6, KCNJ8, KCNJ9, KCNK1,
KCNK18, KCNK6, KCNMA1, KCNMB1, KCNMB2, KCNMB3, KCNMB4, KCNN1, KCNN2, KCNN3, KCNN4, KCNT1, KCNT2, MCOLN1, MCOLN2, MCOLN3, P2RX1, P2RX3, P2RX4, P2RX5, P2RX6, P2RX7, PACC1, PKD1L3, PKD2,
PKD2L1, RYR1, RYR2, RYR3, SCNN1A, SCNN1B, SCNN1D, SCNN1G, SHROOM2, SLC17A7, SLC1A7, TMEM63A, TMEM63B, TMEM63C, TPCN1, TPCN2, TRPA1, TRPC3, TRPM2, TRPM4, TRPM5, TRPM8, TRPV1, TTYH1, TTYH2,
TTYH3

GO term: ligand-gated monoatomic ion channel activity
Enables the transmembrane transfer of an ion by a channel that opens when a specific ligand has been bound by the channel complex or one of its constituent parts.
Identifier: GO:0015276
Parent terms: is a monoatomic ion channel activity; is a ligand-gated channel activity
Child terms with annotated genes: intracellularly ligand-gated monoatomic ion channel activity (29); extracellular ligand-gated monoatomic ion channel activity (74); cyclic nucleotide-activated monoatomic ion channel activity (11); ligand-gated monoatomic cation channel activity (137); ligand-gated monoatomic anion channel activity (45); ligand-gated monoatomic ion channel activity involved in regulation of presynaptic membrane potential (16); pH-gated monoatomic ion channel activity (8)
